# protein tyrosine phosphatase activator activity

Organism: Bos taurus
Source: Gene Ontology annotations
Aspect: molecular function
Evidence codes: IBA biological aspect of ancestor; IEA electronic annotation; ISS sequence or structural similarity

Binds to and increases the activity of a phosphotyrosine phosphatase, an enzyme which catalyzes of the removal of a phosphate group from a tyrosyl phenolic group of a protein.

Genes annotated directly (2):
- IGFBP3 (insulin like growth factor binding protein 3): enables, ISS; IEA
- PTPA (protein phosphatase 2 phosphatase activator): enables, IBA

Identifier: GO:0008160
Parent terms: is a protein phosphatase activator activity
